Organism: Homo sapiens
Source: DSigDB
Evidence: approved drug, ChEMBL activity

Targets (6):
- ABCB11 (ATP binding cassette subfamily B member 11)
- GPBAR1 (G protein-coupled bile acid receptor 1)
- NR1H4 (nuclear receptor subfamily 1 group H member 4)
- NR1I2 (nuclear receptor subfamily 1 group I member 2)
- PLA2G1B (phospholipase A2 group IB)
- TARDBP (TAR DNA binding protein): Potency 22387.2 nM

Compound: chenodeoxycholic acid
